# flavin adenine dinucleotide catabolic process

Organism: Canis lupus familiaris
Source: Gene Ontology annotations
Aspect: biological process
Evidence codes: IEA electronic annotation

The chemical reactions and pathways resulting in the breakdown of flavin adenine dinucleotide, which acts as a coenzyme or prosthetic group of various flavoprotein oxidoreductase enzymes.

Genes annotated directly (1):
- VCP (valosin containing protein): involved in, IEA

Identifier: GO:0072389
Synonyms: FAD or FADH2 catabolic process; flavin adenine dinucleotide breakdown; flavin adenine dinucleotide catabolism; flavin adenine dinucleotide degradation
Parent terms: is a nucleotide catabolic process; is a flavin-containing compound catabolic process; is a flavin adenine dinucleotide metabolic process
